bone trabecula formation
Homo sapiens, Gene Ontology annotations

The process of creating a trabecula in the bone. A trabecula is a tissue element in the form of a small beam, strut or rod.

Identifier: GO:0060346
Synonyms: bone trabeculation; skeletal trabecula formation; skeletal trabeculation
Parent terms: is a trabecula formation; part of skeletal system morphogenesis; part of bone trabecula morphogenesis
Aspect: biological process
Evidence codes: IEA electronic annotation; ISS sequence or structural similarity

Genes annotated directly (1):
- FBN2 (fibrillin 2): involved in, ISS; IEA
